negative regulation of transcription by RNA polymerase III
Gallus gallus, Gene Ontology annotations

Any process that stops, prevents, or reduces the frequency, rate or extent of transcription mediated by RNA polymerase III.

Identifier: GO:0016480
Synonyms: down regulation of transcription from RNA polymerase III promoter; down-regulation of transcription from RNA polymerase III promoter; downregulation of transcription from RNA polymerase III promoter; negative regulation of transcription from Pol III promoter; negative regulation of transcription from RNA polymerase III promoter
Parent terms: is a regulation of transcription by RNA polymerase III; is a negative regulation of DNA-templated transcription
Regulates: negatively regulates transcription by RNA polymerase III
Aspect: biological process
Evidence codes: IBA biological aspect of ancestor; IEA electronic annotation

Genes annotated directly (2):
- MAF1 (MAF1 homolog, negative regulator of RNA polymerase III): involved in, IEA; IBA
- SETD5 (SET domain containing 5): involved in, IEA
